Transcription factor: ETS2 (ETS proto-oncogene 2, transcription factor)
Species: Homo sapiens
Database: TFLink, small- and large-scale evidence

Targets (418):
BUD31, GTF2H3, SLC39A6, RECQL5, CCDC174, NOL3, DNAJC11, MADD, NAGK, WASL, KRT18, ORMDL3, MED6, FLT1, CDKN1A, RIC8B, KIAA0753, ZFYVE19, PTHLH, UBE2V1, MSH5, PSMG1, DRC9, SNRPD1, MYC,
TBX6, CRYBG2, IL12B, DRAP1, TIMM22, POLDIP3, ITPRIP, CDK1, LMBRD2, SUPT6H, ADAM15, MYO19, DDX5, SGCE, DNAJC25-GNG10, TGFBR2, GPRC5A, ZNFX1, ZNF789, POLR2E, CDKN2A, SRSF2, RPLP1, WRNIP1, CEP57L1,
MRPL33, PHB1, JUN, RPGRIP1L, SRSF3, MYBL1, GATC, RAD9A, G2E3, PANK4, TP53, ZNF585B, C18orf32, CWC22, DSTYK, EIF2B1, S100A10, FBXO31, RDH10, ZNF302, ACAD8, PLAU, UQCC4, PPP1R13L, PPP2R5B,
AKIRIN2, GABARAP, PDE7A, MTG2, RBL1, ZNF653, CDK19, PRPSAP1, JUNB, CSF2, IL2, HACD2, FBXO11, ZNF850, TPST2, ZNF569, ZNF345, SAP30BP, AAMP, POLR1G, C8orf76, GOSR1, FGF1, ZNF337, CYP26B1,
ZNF26, LDLR, ZNF260, HEXIM2, PTAR1, GADD45B, LCK, POM121C, ATP5F1B, PAFAH2, MAP1LC3B, RACGAP1, TCEA2, ELP2, RPL26L1, POLR2H, FLII, SLMAP, COPS7A, WDR46, PHF19, EGR1, C11orf68, MBD6, MTFR1L,
CCDC124, DNAJC25, RNF10, NIP7, SFXN5, ZNF408, LMO3, NAE1, LARS1, POLG, CGA, ZNF155, TPM2, TPM1, TLR9, MTMR9, CHGA, LSM10, FLI1, ANKRD12, MMP1, ZNF417, ECI1, VWF, MPI,
H2BC13, ZNF219, EEF1A1, EXOSC8, H1-4, VPS50, ANPEP, PSEN1, H2BC18, DCAF12, SLC19A1, MOV10, IFT140, INVS, AKT1S1, THPO, RPS2, C6orf52, POLR2C, HMBOX1, MED11, MED15, EFNA1, RNF121, TCEAL1,
CLP1, UQCRH, MED24, VAT1, CALR3, ETS1, RPL7, RPS9, TOR1AIP1, TTI2, VCPKMT, CHD1L, LTA4H, CYP11A1, INTS9, CPNE7, LIF, TMED10, EMC8, UBL7, DDAH2, UQCRQ, HBEGF, ANGPT2, GSPT1,
ATP5F1D, ALDH3B1, CEP128, MMP9, GDF9, YPEL1, PEAK1, RPL35A, NIT1, TPST1, MGAT5B, DFFA, GPBP1, SCRIB, ADPRM, SCAND3, APP, NUDT13, TOMM7, SPP1, IL5, HEXA, VPS72, C11orf98, DDIT3,
ZNF570, TTBK1, SECISBP2, ATXN2L, ST3GAL2, GPHRA, KIFC3, IVD, ZNF524, SPRED1, UBC, PROCA1, CD34, TBC1D17, CCND1, RPL9, ESYT1, C6orf47, GATA1, CHD8, MFSD1, ARHGAP1, ELP1, JAK3, EIF2B4,
ARSK, SLC38A2, FIS1, ERP44, CCAR2, ERVK3-1, UFC1, RAF1, NDUFA7, CXCL8, TRIAP1, ZFYVE26, UBR2, TRIM41, ZNF79, FANCG, METTL17, ZNF181, PLEKHG2, RPS28, CLPB, ENAH, SLC3A2, SFXN4, GBA1,
ZC3H10, LIAS, NTRK1, CTDP1, RNASE11, DDX41, ICAM1, PIPOX, CCNP, ENTR1, PHLDA1, TNC, SUPT7L, ARHGEF2, ERG, SF3A3, EHMT1, BANP, PIGW, SIX5, NEU3, SNAPC1, TRAPPC3, THBD, CSF3R,
TARS2, PIGU, ANTKMT, ZNF397, CD4, CEP170, RRP36, DNAH9, TMEM132A, CHRNE, RPS26, CXXC1, EML6, ALG5, VARS1, SNX16, FTO, METTL3, CHCHD5, CD163, ABCA8, FAM168B, ZNF37A, ZDHHC7, C19orf44,
TWF2, ZNF879, HTRA2, RBBP5, TBC1D31, RFC4, HECTD1, CDC42BPA, LRRC41, LSG1, TOMM20, FOSL1, ZNF790, CD2BP2, MMP2, MMP3, FBXL20, MSR1, PAK1IP1, MYOZ3, IPO7, PIP4K2B, RAB23, TERT, SKIC3,
SRRM2, PNKD, FAM222A, EXO1, MFSD11, CDC123, FIZ1, RPIA, CDK5RAP2, CREBL2, SLC35H1, UBA52, OPLAH, ZBTB35, SDF2, TFEC, INO80C, SLC38A7, SKP2, KCNH2, SBNO1, MDM2, KRAS, COX11, MXRA8,
CCNA2, CSKMT, THYN1, PPP4R3B, BRCA1, AUP1, SZT2, HIKESHI, SESN1, SDCCAG8, GSTO2, COX4I1, SCO1, CFAP418, RPL13, MRPL11, RAD1, H2AC11, ZNF383, COG8, DCAKD, SURF2, SNX17, PFDN6, SURF1,
VAPA, RIMOC1, TMEM179B, NMT1, HPSE, PLXDC1, HMG20A, NUDT5, CEP95, PHF12, FOS, RPS14, MYB, TOMM5, TXNDC17, CTSW, ULK3, SLC4A1AP
